dextro-looped transposition of the great arteries
Danio rerio, Alliance of Genome Resources disease annotations

A congenital heart disease characterized by complete inversion of the great vessels where the aorta incorrectly arises from the right ventricle and the pulmonary artery incorrectly arises from the left ventricle.

Identifier: DOID:0060770
Synonyms: congenitally uncorrected transposition of the great arteries; congenitally uncorrected transposition of the great vessels; dextro-looped transposition of the great arteries 1; D-TGA; DTGA1; great arteries transposition
Parent terms: is a congenital heart disease
Child terms with annotated genes: multiple types of congenital heart defects 6 (1); double outlet right ventricle (3)
Evidence codes: IEA electronic annotation

Associated genes (4):
- dvl2 (dishevelled segment polarity protein 2): implicated via orthology, IEA based on Dvl2 (Mmu)
- hspg2 (heparan sulfate proteoglycan 2): implicated via orthology, IEA based on Hspg2 (Mmu)
- mthfr (methylenetetrahydrofolate reductase (NAD(P)H)): implicated via orthology, IEA based on MTHFR (Hsa)
- slc19a1 (solute carrier family 19 member 1): implicated via orthology, IEA based on SLC19A1 (Hsa)

Further genes annotated to more specific terms (4):
ece1, gdf3, isl1a, isl1b
